# Vici syndrome ORPHA:1493

Organism: Homo sapiens
Source: Enrichr library Orphanet Augmented 2021
Set type: genes associated with a disease
Resource: http://www.orphadata.org/

Genes (101):
ATG2B, TAOK1, ZNF264, KDM5A, RELCH, ERCC6, TRAPPC11, EPG5, RALGAPB, WDR7, SLC12A6, FRYL, PCNX1, MTMR3, ERBIN, MYCBP2, WASHC4, ZFYVE26, HIPK3, VPS13C, TRAPPC8, MARF1, HIVEP1, ATM, TRIP12,
ZZEF1, VCPIP1, FBXO38, SETX, SPG11, SZT2, DNAJC13, VPS13B, CCDC93, RAPGEF2, USP25, SECISBP2L, ENTPD4, UBR2, ZNF407, TAF1, AAK1, NIN, RNF169, TRAPPC10, DMXL1, SMCR8, ATXN7, BIRC6, ACAP2,
USP24, RIC1, DYRK1A, SYNE1, FAM13B, HERC4, UBR4, TMEM131, ZNF236, MACF1, VPS13D, USP34, PIK3C3, GPATCH2L, DOP1A, HELZ, BLTP1, GIT2, CEP192, ARFGEF1, ASH1L, ASXL2, RNF213, WDR26, FNIP1,
PIKFYVE, NR2C2, HEATR5B, ZNF417, PHC3, LNPEP, HIVEP2, PLEKHM3, UBR1, INO80D, FHIP2A, RICTOR, MON2, XRN1, AFF4, SMG1, MED13, STXBP5, MED13L, BRAF, HERC1, SMG1P1, BOD1L1, NPHP3, RNF111,
BACH1
